FOXF2 (forkhead box F2)
Homo sapiens, ChEA3 tissue library, muscle

Content: genes co-expressed with the factor in samples of this tissue

Co-expressed genes (300):
NKX6-1, MRGPRF, NR2F1, PLEKHO2, PGM5P4, CLDN23, LRRN4CL, QSOX1, TCF21, ADAM33, TIMP2, PLPP3, CAMK2N1, C1S, PODN, RECK, LTBP4, FGFR1, PRSS12, TMEM35A, GPNMB, SOCS1, RP5-1024G6.9, TWIST2, OSR2,
C1R, BDKRB2, SPON2, MMP2, NUMBL, ADM, CTSK, GDF10, ZFP36L2, TWSG1, ELANE, GRK5, IGFBP4, MFAP4, C14orf132, SERPING1, LLNLR-271C9.1, MDGA1, FOXF1, F2RL2, ANKRD53, RARRES1, ABCC1, LAYN, ATP6V0CP3,
SSH3, SOD3, MXRA8, FOXQ1, SGSH, AC234582.1, NTN1, NBL1, ITIH5, NFATC4, PCDHGA12, PCOLCE, ADAMTS8, RAB3IL1, CD81, ADGRD1, PIANP, NPM2, PRRT1, TBC1D2B, NCAM2, CLIP3, SCPEP1, RARG, MAN2B1,
PRELP, CACNB3, LRP10, PIK3IP1, MAPK3, EPAS1, EVA1B, HPS1, CTSA, RP11-579D7.8, IRX2-DT, RP11-18O15.1, GREM1, MAPK10, BMP4, FAM86GP, EPHB6, CLIC6, CYBRD1, GRN, EHBP1, PPM1M, CPA6, TMEM119, VSIR,
CD248, PERP, CDIPT, GSTM5, CDC42EP4, GJC2, ANGPTL2, HR, SMPDL3A, G6PD, SNX33, FBLN1, USP44, MYO1D, CES1, OLFML1, NFE2L2, VAT1, GJD3, GUCY1B1, RSPO1, ATP8B2, HS1BP3, SLC2A12, NPR2,
DCN, S1PR2, CALHM2, TPP1, CBLN3, RPS6KA2, DEPP1, ACKR4, TNFRSF1A, MGAT4B, PIP5K1C, JDP2, PEPD, CYGB, MOXD1, CLCA2, LTBR, LRRC18, PIK3R2, IL15RA, PCSK2, FAM107B, SLC67A1-AS, NAALADL1, MUC1,
C1RL, ST6GALNAC6, FBLN5, DIPK1A, MAP3K12, B3GALT4, HHEX, SMIM43, SMPD1, CXCL12, FCGRT, EMILIN1, DENND2A, C10orf105, LITAF, FTH1, TRBV5-8, CREBL2, BASP1, RP4-640E24.1, SLC51B, TRBV7-9, LXN, RIPOR3, ROR2,
CTSO, CLU, ZDHHC1, ZFYVE21, KANK2, STAT6, OSBPL5, SEMA3B, VAMP4, CYB5R3, TEX29, RP11-100G15.7, LGALS3, FAXDC2, GTF2IP4, FMOD, MXD4, PALM, PSAP, C6orf89, TBX2, ARHGAP20, MAPK7, GLMP, RASSF2,
ERMAP, DRAM1, CHI3L2, EPS8L2, EML3, RAI2, HIGD1AP11, HEBP1, LPAR1, GNL1, CNP, ATP5PBP5, TRIOBP, RDH10, MAN2B2, NIPAL3, CPE, MROH6, SNX9, SLC45A1, ADH5, NAGPA, ADGRA2, PLXNC1, FAM180A,
SCAMP4, CRTAP, ZDHHC7, RP11-157J24.1, BCO1, MTX1LP, C17orf58, GRIK4, EHD2, SLC8B1, TMEM198B, CYP2U1, IGSF10, LSAMP, CABLES1, TNFSF12, ETHE1, SORBS3, RIN3, SCARA3, IDUA, METRNL, TMED10P2, RP11-848P1.7, HGSNAT,
FNDC11, ABR, MICALL2, PRRX2, LY6E, RAB29, SLC2A10, RHBDF1, RP11-345F18.1, NHLRC4, EFEMP2, ZCCHC24, CAPN5, ANKDD1A, KDSR, FGF17, FBLN2, AADACL4, OR7E102P, PLEKHM1, TSPAN4, SHC3, PCDHGC3, TRADD, STXBP1,
NADK, SHROOM1, C9orf50, CSDC2, PRDM6, CHN1, TSPAN5, ARHGEF25, CDC25B, KIAA0930, CPZ, UNC119B, VASN, TPST1, GRINA, GSDMD, ABC13-48559800H2.1, MTMR9LP, NLGN2, ECM1, CD302, PCDHGB7, ADH1B, C2, HEXB
